decreased adrenal gland weight
Mus musculus, Mouse Genome Informatics, Mammalian Phenotype annotations of single-gene genotypes

reduced average weight of the pair of endocrine glands located above the kidney that are responsible for steroid hormone secretion from the cortex and neurotransmitter (such as epinephrine and norepinephrine) secretion from the medulla

Identifier: MP:0013308
Synonyms: reduced adrenal gland weight
Parent terms: is a abnormal adrenal gland weight

Genes whose perturbation gives this phenotype (2):
- Kiss1r (KISS1 receptor): Kiss1r<tm1.1Lex>/Kiss1r<tm1.1Lex> PMID:22067321
- Zfp521 (zinc finger protein 521): Zfp521<tm1Nohk>/Zfp521<tm1Nohk> PMID:24676388
